# eukaryotic initiation factor 4G binding

Organism: Xenopus laevis
Source: Gene Ontology annotations
Aspect: molecular function
Evidence codes: IEA electronic annotation; IPI physical interaction; ISS sequence or structural similarity

Binding to eukaryotic initiation factor 4G, a polypeptide factor involved in the initiation of ribosome-mediated translation.

Genes annotated directly (5):
- pabpc1.L (poly(A) binding protein, cytoplasmic 1 L homeolog): enables, ISS; IEA
- pabpc1.S (poly(A) binding protein, cytoplasmic 1 S homeolog): enables, IPI with UniProtKB:Q04637 PMID:10970864; IPI with UniProtKB:Q04637 PMID:10996799; IEA
- pabpc1l.L (poly(A) binding protein, cytoplasmic 1-like L homeolog): enables, ISS; IEA
- pabpc1l.S (poly(A) binding protein, cytoplasmic 1-like S homeolog): enables, IPI with UniProtKB:Q04637 PMID:15713657; IEA
- pabpc4.L (poly(A) binding protein cytoplasmic 4 L homeolog): enables, IEA

Identifier: GO:0031370
Synonyms: eIF4G binding
Parent terms: is a translation initiation factor binding
